GO term: GDP-mannose transmembrane transporter activity
Species: Saccharomyces cerevisiae S288C
Database: Gene Ontology annotations
Description: Enables the transfer of a GDP-mannose from one side of a membrane to the other. GDP-mannose is a substance composed of mannose in glycosidic linkage with guanosine diphosphate.
Identifier: GO:0005458
Parent terms: is a purine nucleotide-sugar transmembrane transporter activity
Aspect: molecular function
Evidence codes: IBA biological aspect of ancestor; IDA direct assay; IMP mutant phenotype

Genes annotated directly (2):
- HVG1 (putative GDP-mannose transporter): enables, IBA
- VRG4 (GDP-mannose transporter): enables, IDA PMID:20576760; IMP PMID:9395539; IBA
